# Trypsin Inhibitor-like, cysteine rich domain

Organism: Homo sapiens
Source: Harmonizome dataset InterPro Predicted Protein Domain Annotations
Set type: protein domain
Association: protein-protein domain associations by sequence similarity to domain signatures
Measurement: association by computational motif search

Genes (11):
- BMPER (BMP binding endothelial regulator)
- FCGBP (Fc gamma binding protein)
- KCP (kielin cysteine rich BMP regulator)
- MUC2 (mucin 2, oligomeric mucus/gel-forming)
- MUC5B (mucin 5B, oligomeric mucus/gel-forming)
- MUC6 (mucin 6, oligomeric mucus/gel-forming (gene/pseudogene))
- OTOG (otogelin)
- SSPOP (SCO-spondin, pseudogene)
- TECTA (tectorin alpha)
- VWF (von Willebrand factor)
- ZAN (zonadhesin)

Link: https://www.ebi.ac.uk/interpro/entry/IPR002919
